Gene set: Hereditary neuropathy with liability to pressure palsy
Species: Homo sapiens
Database: Enrichr library Rare Diseases AutoRIF ARCHS4 Predictions
Set type: genes associated with a disease
Resource: https://amp.pharm.mssm.edu/geneshot/

Genes (200):
ABCA2, ABR, ACAP3, ADAM11, ADGRB2, ADORA1, AGAP2, AGAP3, AIFM3, AK5, APBB1, APLP1, ARHGEF25, ARL8A, ASPNAT, ATP1A3, ATP2B2, ATXN7L3, B3GAT1, BCL2L2, BRSK1, BSN, CA11, CABP1, CADM3,
CALM3, CAMK2A, CAMK2B, CAMKK2, CAMTA2, CARNS1, CDK18, CEND1, CERCAM, CHD5, CHN1, CHRM1, CLIP3, CLSTN3, CNP, CPLX1, CPLX2, DBNDD2, DCTN1, DGKZ, DIRAS1, DIRAS2, DLG4, DNAJB2, DNAJC5,
DNAJC6, DNM1, EPB41L1, ERMN, FA2H, FAIM2, FAM131B, FAM163B, FBXL16, FBXO2, GABBR1, GABRD, GAS7, GDI1, GIT1, GNAO1, GPRC5B, GRIN1, GRINA, HAPLN2, HCN2, HPCA, HPCAL4, IDS, IGSF8,
IQSEC1, IQSEC2, ITPK1, JPH3, KCNA2, KCNC1, KCNH3, KCNJ4, KCNJ9, KCNQ2, KCNS1, KCNT1, KCTD2, KIAA0513, KIF1A, KIF5A, KLC2, KNDC1, LGI3, LMTK1, LMTK3, LYNX1, MAP1A, MAP3K10, MAPK8IP1,
MAPK8IP2, MAPK8IP3, MAPRE3, MBP, MINK1, MOBP, MOG, MTSS2, MTURN, MYRF, NACC2, NCDN, NCS1, NDRG2, NDRG4, NGEF, NPTXR, NRGN, NRXN2, PACSIN1, PAQR6, PDZD4, PHF24, PHYHIP, PI4KA,
PIP5K1C, PKD1, PLEKHB1, PLEKHH1, PLEKHM2, PLP1, PLXNB3, PNMA8B, PPFIA3, PPFIA4, PPP1R12C, PPP2R2C, PPP2R5B, PPP3R1, PRKAR1B, PRKCZ, PRR18, PSD, PTGDS, RAB11FIP4, RAB3A, RAB6B, RALGDS, RAP1GAP, RIMS3,
RP5-1187M17.10, RPH3A, RUNDC3A, SBF1, SCAMP5, SCN1B, SEPTIN4, SEPTIN5, SIRPA, SLC12A5, SLC17A7, SLC1A2, SLC22A17, SLC25A23, SLC6A17, SLC6A7, SLC8A2, SNAP25, SNAP91, SNCB, SNPH, SPRYD3, SPTAN1, SPTBN4, SRCIN1,
STMN3, STX1B, STXBP1, SULT4A1, SV2B, SYN1, SYN2, SYNGR1, SYP, TEF, THRA, TLE5, TMEM151A, TMEM151B, TMEM235, TMEM59L, TOLLIP, TOM1L2, TP53INP2, TPPP, TUBB4A, VAMP2, VSNL1, WBP2, ZER1
